Organism: Homo sapiens
Source: ChEA3 tissue library, liver
Content: genes co-expressed with the factor in samples of this tissue

Co-expressed genes (300):
N4BP2L2, ZNF24, ABHD18, ABCA9, ITGA1, CARF, ZNF655, MAP3K2, EFCAB14, ZNF33A, RP11-963H4.2, YTHDC2, DOP1A, ZMAT1, PPP1R12B, SCAF11, NHLRC2, L3MBTL4, APOL6, AGO4, PPP4R3B, LARP4, ENPEP, TENT2, SLC38A4,
SS18, ABCA5, RP11-116B13.1, CYP4V2, CCDC38, SPATA6L, ZBTB37, FGD4, MON2, SPG11, RC3H1, C4BPB, ABCA8, ZNF41, IFNAR1, MTND4P20, HOOK1, ANGPTL3, VWA8, SORBS1, ABCC9, MASP1, A1CF, CLK4, SPATA13,
KCND3, CFH, DNAJC16, ZMYND11, ADGRE4P, RALGPS2, PUS10, SMAD4, PPM1A, CD302, SLC41A2, CCDC125, SCML1, NR1H4, ARK2C, KANSL1L, RAPH1, CTC-281F24.3, SERINC5, SLCO1B1, CREBRF, SLC7A2, F9, ZNF780B, KIAA1217,
NFX1, MTCYBP21, WDR72, ARHGAP12, RUFY3, NUGGC, EPHA3, ELK4, MPDZ, BIVM, ITCH, SLC35D1, C8A, GYS2, LMBRD2, RPP14, KIAA1671, MBL2, SLC16A7, SYNPO2, XRN1, CCDC198, PHC3, IRAK4, HNF4G,
AR, PAH, PER3, EPM2AIP1, ZCCHC2, CCNT2, TPP2, CBR4, CECR2, PPARA, BICRAL, LEPR, GOLGA8N, PDE3B, TOM1L1, ZNF540, NAPEPLD, ABI2, LARGE1, ZNF700, B4GALNT2, ITSN1, DICER1, CFAP69, CPB2,
HGF, KLF12, CELF1, AUTS2, XPNPEP3, HMCN1, PRKAA1, MIER1, CLOCK, ATXN7, WWP1, SETBP1, WFDC1, COLEC10, ATXN1, TDRD6, UTS2B, DENND11, USP6NL, ATOSA, C2CD5, COL25A1, KCTD3, PUM2, SEPSECS,
SORL1, ABCA6, CXCL12, BCL2, NHLRC3, ABCA10, ANKHD1, C6, NR1D2, MTRR, ZNF493, CLINT1, NADK2, TRPM7, DBT, CLPX, EDNRB, REV1, CLN5, PLSCR4, IQGAP2, ERLIN1, NUDT12, DUSP16, UFL1,
GTPBP10, CPS1, RIC3, PARP14, F13B, RALGAPA2, MEF2A, PROX1, MTND5P1, SLC30A1, N4BP2L1, TENM1, SLC25A13, TRAPPC8, CYP4F3, XDH, IPO8, MCC, MTMR10, CP, TLR1, CREBL2, KMO, MMUT, ERBIN,
FMR1, MYO1B, ZSCAN30, PIK3R1, ITGA9, ZBTB44, PREPL, XAF1, HTR2B, MIA3, CMTR2, PEX1, IL18R1, FRMD4B, BLTP3B, ARHGEF12, ERO1B, ADGRL2, SATB1, ZNF37BP, MARCHF1, RBL2, PTGR3, USF3, ASPA,
C4BPA, DOCK5, RGPD2, RORA, ANGEL2, ATG2B, PTPRJ, DCUN1D4, KLHL15, ARNT, PCMTD2, CEP43, LRRK2, GPR155, FMO4, MAF, SLC25A27, SETD7, MKLN1, ZNF562, SEC62, PARP11, RCOR3, CYSLTR2, SEC24B,
LPAL2, OTUD4, MLLT10, PITPNB, PPP2R1B, TRMT1L, GBP4, NIPAL1, UBR2, PSD3, FNDC3A, C8B, FBXL4, ZNF33B, PTPRO, ZNF561, ZNF280D, SLC9B2, CCDC158, CLMN, AKAP7, RABEP1, ZKSCAN1, SENP7, HSD17B4,
ZBTB33, KRIT1, MAPK8, LARP1B, NNT, CFI, GRAMD1C, NPIPB4, ZNF326, RP11-632K20.7, CTSO, GAREM1, ADH6, MTND4P19, TMEM192, ZNF780A, PTPN3, MFSD8, NCOA2, LRP6, EPC1, MSL2, FAM110C, PTPRD, FRS2

Transcription factor: ZNF641 (zinc finger protein 641)
